Gene list: TERF2IP
Species: Homo sapiens
Database: Enrichr library BioPlex 2017
Set type: proteins that physically interact with the named protein or belong to its complex
Resource: http://bioplex.hms.harvard.edu/

Genes (10):
- ACD (ACD shelterin complex subunit and telomerase recruitment factor)
- ARL4C (ARF like GTPase 4C)
- ARL4D (ARF like GTPase 4D)
- CCDC106 (coiled-coil domain containing 106)
- FBL (fibrillarin rRNA 2'-O-methyltransferase)
- POT1 (protection of telomeres 1)
- PRPF40A (pre-mRNA processing factor 40A)
- TADA2B (transcriptional adaptor 2B)
- TINF2 (TERF1 interacting nuclear factor 2)
- XAGE1A (X antigen family member 1A)
